Organism: Homo sapiens
Source: Gene Ontology annotations
Aspect: biological process
Evidence codes: IDA direct assay

Genes annotated directly (1):
- PCSK9 (proprotein convertase subtilisin/kexin type 9): involved in, IDA (causally upstream of cholesterol homeostasis; has input LDLR) PMID:16912035; IDA PMID:18197702

GO term: low-density lipoprotein particle receptor catabolic process
The chemical reactions and pathways resulting in the breakdown of a low-density lipoprotein particle receptor molecule, a macromolecule that undergoes combination with a hormone, neurotransmitter, drug or intracellular messenger to initiate a change in cell function.
Identifier: GO:0032802
Synonyms: LDL receptor breakdown; LDL receptor catabolic process; LDL receptor degradation; low-density lipoprotein receptor breakdown; low-density lipoprotein receptor catabolic process; low-density lipoprotein receptor catabolism
Parent terms: is a protein catabolic process; is a low-density lipoprotein receptor particle metabolic process; is a receptor catabolic process
